PMC10363146-41598 2023 38681 MOESM1 ESM.pdf-369-TTF1 TTF1
Homo sapiens, Enrichr library Rummagene transcription factors

Study: PMC10363146
Set type: gene sets mined from supplementary tables of open-access papers
Resource: https://rummagene.com/

Genes (29):
- B4GALT6 (beta-1,4-galactosyltransferase 6)
- CLEC5A (C-type lectin domain containing 5A)
- EFTUD2 (elongation factor Tu GTP binding domain containing 2)
- ELN (elastin)
- GPR50 (G protein-coupled receptor 50)
- HSPG2 (heparan sulfate proteoglycan 2)
- IL24 (interleukin 24)
- INKA2 (inka box actin regulator 2)
- IZUMO1 (izumo sperm-oocyte fusion 1)
- MYH11 (myosin heavy chain 11)
- NID1 (nidogen 1)
- NOM1 (nucleolar protein with MIF4G domain 1)
- PODN (podocan)
- POU2F2 (POU class 2 homeobox 2)
- PTPN22 (protein tyrosine phosphatase non-receptor type 22)
- SARM1 (sterile alpha and TIR motif containing 1)
- SEC22A (SEC22 homolog A, vesicle trafficking protein)
- SIRPD (signal regulatory protein delta)
- STEAP3 (STEAP3 metalloreductase)
- TNFRSF17 (TNF receptor superfamily member 17)
- TRAM2 (translocation associated membrane protein 2)
- TSC22D2 (TSC22 domain family member 2)
- UGT2B10 (UDP glucuronosyltransferase family 2 member B10)
- UGT2B11 (UDP glucuronosyltransferase family 2 member B11)
- UGT2B15 (UDP glucuronosyltransferase family 2 member B15)
- UGT2B17 (UDP glucuronosyltransferase family 2 member B17)
- UGT2B28 (UDP glucuronosyltransferase family 2 member B28)
- UGT2B4 (UDP glucuronosyltransferase family 2 member B4)
- UGT2B7 (UDP glucuronosyltransferase family 2 member B7)
